# chronic obstructive pulmonary disease

Organism: Mus musculus
Source: miEAA, MNDR mature

microRNAs (3):
mmu-let-7c-1-3p, mmu-let-7c-2-3p, mmu-let-7c-5p
